Relations of Homo sapiens RXFP4 in MSigDB transcription factor motif sets, through Pathway Commons

RXFP4 has its expression controlled by ESRRA; ETV4; SPI1.